# AT1G14580 binding targets

Organism: Arabidopsis thaliana
Source: Plant Cistrome DAP-seq (O'Malley et al. 2016)
Assay: DAP-seq on PCR-amplified, unmethylated leaf genomic DNA
Peaks: 1966
Target rule: peak summit from 1,000 bp upstream to 200 bp downstream of the gene start

Genes with a peak near their start (723):
AT1G30680, AT1G16080, AT3G46890, AT5G25070, AT1G55680, AT5G44600, CDC6, AT1G51355, AT1G67520, AT1G52420, AT1G77790, ERF15, NDL2, AT3G15358, PHB1, RLK, CCR1, AT2G02103, AT5G39240, AT5G25990, AAE15, AT2G33260, OSH1, AT3G51220, AT4G15545,
AT1G22830, KLCR3, AT1G56310, AT3G63003, MPPalpha, DWA3, AT1G29040, AT2G40120, AT1G05575, AT4G10790, SCL3, AT4G09950, AT5G66600, BGL2, AT2G17240, RPI2, WOX13, SEC, AT2G17525, RHS8, AT5G13360, EMB2754, MEE44, ARP5, AT1G30200,
AT2G07213, AT3G54440, AT4G12170, BLH7, AT1G70750, AT5G51730, AT4G02370, AT5G49120, PIL5, AT4G24110, AT2G35155, AT1G77200, AT1G64450, sks4, AT4G13170, HOL2, BEN1, AT5G64730, PSD3, NTL9, AT3G52060, AT1G61240, AT4G37190, AT1G03710, AT3G25700,
AT2G36360, AT3G29080, NAC049, SESA5, AT1G30350, AT4G21910, AT2G22620, ERDL6, AT2G18860, AT2G21160, AT5G55770, AT3G28220, AT1G78830, AT1G22882, LAS1, AT1G20310, AT3G25011, AT1G77520, MUS81, AT1G73200, AT3G47020, AT5G41730, AT2G42930, SIG2, MYB59,
AT1G04684, AT3G57640, AT1G06840, PAO1, IPT1, RLP11, AT4G35540, AT3G01730, AT5G40690, SCPL19, AT4G20250, AT1G02750, CRK2, AT3G01720, AT5G51812, AT1G60900, AT1G05650, AT1G34470, AT4G04630, RNR1, AT5G16240, AT1G68070, AT2G05510, AT3G07090, CIPK26,
AT2G28790, MIR404, AT2G30766, GSTU16, AT3G14860, AT3G13000, HB-12, AT2G04940, NAD-ME1, BAK1, AT1G49938, AT4G21970, AT1G16170, AT3G27480, AT1G77885, AT4G13800, AT1G77890, DDL, AT1G70949, AT1G54385, AT4G11310, AT2G30560, AT1G10310, ATGP4, ROP1,
AT5G11370, AT5G40340, PP7, AT5G05790, AT4G01170, AT2G40620, AT5G16285, AT4G26940, AT1G77145, ALDH2B4, AT4G00895, GID1A, GH9C3, AT2G33720, AT4G15620, bZIP4, AT4G22750, MIR170, AT5G03700, NADK3, BT4, AT1G71110, AT2G46308, AGF1, AT3G63450,
AT5G40847, BAM1, EMB3129, AT2G37600, AT4G33800, LHW, AT3G47010, AT1G14549, AT3G22968, EXO70F1, ZAP1, ULP1D, AT2G44060, AT3G58800, AT1G66475, UPM1, SCRL10, PP2-B1, WRKY11, AT4G14530, AT5G16235, AT3G14380, RHA1B, MYB27, AT4G32175,
AT1G61930, COI1, AT2G11015, AT1G12660, AT3G11760, CEV1, AT1G71080, AT5G62830, AT1G60380, AT5G18590, AT1G50060, AT3G14140, AT1G55615, AT1G70950, AT3G50880, AT4G14360, AT3G41761, LBO1, IAMT1, VIP2, UBP17, MIR160c, DNMT2, AT5G41920, GXMT1,
NF-YB3, AT1G07485, AT4G01580, AT3G52561, PEP7, ACS2, AT4G28800, AT3G17720, AT2G45850, INT4, AT1G12890, MIR419, AT4G20095, ATMYC1, CR4, MEE69, CYS2, AT1G16180, AT3G52070, AT1G28100, AT2G31560, AT4G03120, AT2G24350, AT3G13800, AT3G48440,
AT1G56400, AT3G24600, scpl6, AT4G32610, AT5G57123, AOX1C, AT5G22720, AT4G25770, ACA3, AT1G21800, AT1G77800, HK2, AT4G14420, AT2G42640, UGT73C6, AT1G10850, AT4G23432, AT5G65445, SCAB1, AT1G07135, AT4G26400, AT2G37050, IDD1, SUVH5, AT3G23633,
NET4A, VAT1, AT3G06240, MYB40, TET3, AT3G17130, AT3G01930, HSF A4A, AT4G28100, AT4G22214, AT5G62360, AT2G31390, AT1G65830, AT3G28216, AT5G41460, AT4G29240, AT3G11325, MYB78, AT2G28690, AT5G60370, AT3G27809, AT1G08985, AT5G35560, AT5G46920, AT3G03680,
AT1G36675, AT4G18690, AT3G54450, ADR1, AT2G13450, AT5G45700, AT2G26680, RSH4, AT2G21510, AT3G59110, AT4G16770, PFD6, AT5G20820, AT2G23690, AT4G26410, RPS28, AT5G28830, AT2G01021, IRT2, AT2G07521, WNK2, AT3G61962, PLL1, AT1G58460, AT1G64628,
AT5G52850, AT1G25988, BAG3, AT1G20470, AT4G25260, AT1G31310, ABCB15, POLGAMMA2, TRI, AT5G21090, AT-HF, AT4G32390, AT1G52618, AT2G37670, CDG1, YAB2, NAP, MAP70-5, SULTR1;1, scpl36, AT3G45660, TEM1, AT2G33850, AT4G02480, IAR4,
AT2G33280, BAM5, AT1G52615, AT5G44680, AT1G23580, PUB18, AT2G33200, GOX1, AT3G55290, AT2G43760, AT2G16594, AT3G50800, AT2G27800, AT4G11270, GUS2, AT5G05795, AT5G03220, AT5G15040, MPS1, HUA1, EBP, OZF2, AT5G27300, DIS2, AT1G64255,
AT5G58784, DOGT1, AT1G71090, MYC2, TIM, TOM22-I, AT4G00893, AT3G22970, AT4G33830, AT2G02840, AT3G08030, AT2G08986, AT5G56369, TMT1, RPT2, AT2G29670, AT4G28790, RTFL2, AT4G30880, ATIM, AT1G28590, AT3G25013, AT2G02835, AT1G31370, AT5G01250,
AT5G01260, AT1G51120, AT1G56230, AT3G57980, AT5G67488, AT4G29103, AT5G48960, AT1G22810, AT1G80570, MYBC1, AT3G41979, P58IPK, AT1G29030, WRKY47, AT3G02100, AT5G02570, AT2G30740, TLP8, LCR7, AT2G45920, AT4G16260, AT3G21570, ARFA1D, MYBR1, SLP2,
AT5G57730, GSK1, AT4G31330, WRKY9, MES7, RTFL13, GLR2.7, AT2G48020, AT2G40630, AT4G38810, ERF104, ERO2, AT2G06420, ATKRS-1, AT4G37240, AT3G04860, AT1G77780, AT1G03810, CPK29, AT1G29980, Erv1, CBF4, AT1G28510, AT5G61670, AT4G11690,
AT3G02468, AT3G59150, CRK3, AT2G30230, CRS1, CKX6, AT1G12030, XRCC2, AT5G08520, ESE3, AT4G23120, MYB66, SAMDC, AT2G44798, AT2G42720, AT5G19730, LrgB, AT5G55370, AT1G26920, AT4G19670, AT5G44820, AT3G63020, ARI16, EC1.5, FPF1,
AT5G06210, EDR2, AT5G54400, AT5G49580, emb2739, AT5G19810, AT5G40140, AT2G21520, NCED9, RMA2, AT2G42365, AGT2, AT1G79600, AT1G02740, AT5G49540, CRU3, AT5G10340, NAC077, BGAL14, AT5G54930, AT2G30600, PP5.2, AT2G31090, ACHT3, ATSDI1,
BRI1, PHYB, AT2G44830, AT4G02140, AT5G24640, AT1G59690, AT2G05500, AT1G19086, CYP71B2, AT4G36635, AT2G10440, VFB2, AT2G35760, AKR2, AT1G62420, AT1G55240, CYP704B1, OASB, BAG7, FRU, AT4G17790, AT3G45940, CcdA, UBP18, MYB96,
AT4G28380, PKS4, MYB21, VSP2, AT4G37550, HAOX1, AT4G25780, PAB7, AT5G11360, ATL63, AT5G58750, AT1G28140, AT2G05270, AT4G28260, CYP94D1, AT3G53830, AT1G34570, IQD16, VPS20.1, AT2G45990, AT1G29000, AT2G31550, AT4G29310, AT2G27228, AT5G11650,
PUM11, AT1G62000, AT5G08760, AT5G25230, PYL2, AT2G44600, CAMS1, AT5G09630, CRY2, ORA47, TAS1B, AT2G41890, AT2G16586, MIR167d, XIJ, AT4G35530, ANT, AT3G59940, AT1G17147, AT2G32970, AT5G42010, IDD2, AT1G21070, ZIP9, AT2G19146,
AT1G11710, ACA8, GAUT13, UGT74F2, AT1G54420, AT1G22520, GA20OX2, TIM44-1, FH8, NF-YB11, LARP6a, AT1G33870, CAM1, AT5G05657, FBA4, ACR3, TUB8, AT1G74929, SQD1, SP1L1, AT5G03230, AT3G07000, AT1G80870, AT4G14270, CYP71B4,
AT3G04250, AT5G43390, ABCA6, UMAMIT6, AT1G77660, ABCC8, AT1G14450, SIRANBP, CTL2, SK18, CLC-E, GlcNAc1pUT2, IBS1, FLA17, WNK10, AT3G63006, AT1G66940, ASL15, AT4G14260, AT5G63230, ARLA1A, AT5G53080, AT5G57625, RbcX2, AT5G19729,
AT4G37560, AT5G61412, AT5G38030, AT2G46550, AT3G58430, RTE1, AT1G31875, AT1G74840, WRKY19, AT2G41730, TBL10, GID1B, AT3G58150, AT1G12300, U2.2, AT3G26235, AT1G51670, AT3G21690, ERF10, TPR12, AT2G01020, AT5G61310, AT3G53010, MIR390a, AT1G19460,
EIL2, TAA1, AT1G68185, PIP1;4, AT2G22820, AT3G07700, AT5G27220, SOB3, AT2G43930, AT5G21080, AT3G24450, AT2G24880, AT5G61260, MBD12, AT2G18570, AT4G15390, NAC032, UGT76E11, AT2G22060, AT2G33550, CRR4, AT1G54410, AT3G61180, AT5G22550, AT5G48790,
JR1, AT2G28120, EXO70H2, PLPB, AT1G73602, VFB1, CYP96A12, BBX15, AT2G39950, AT4G11355, AT5G21100, AT3G50695, SOFL1, AT5G05180, AT1G64150, AT4G17800, AT2G26780, AT1G62680, LCR53, DPL1, CIPK13, AT2G01023, AAE12, MRE11, AT5G16286,
MYB101, AT5G41614, LBD29, UMAMIT42, NAT12, AT5G23610, DIC3, AGO1, AT1G62510, SGB1, LGT5, AT1G72340, AT4G00165, AT4G39900, ERF3, AT4G19570, AT2G38570, RABA2c, AT3G15350, AT5G13620, AT5G66390, SAG29, AT5G36960

Family: C2H2
Product: C2H2-like zinc finger protein
GEO sample: GSM1925229
